epithalamus
Mus musculus, Alliance of Genome Resources curated wild-type expression

Identifier: EMAPA:17532
Parent terms: part of diencephalon
Child terms with annotated genes: epithalamus mantle layer (8); epithalamus marginal layer (1); epithalamus ventricular layer (5); epithalamic recess (18); pineal primordium (21); pineal gland (35); habenula (192)
Aspect: anatomical structure

Genes expressed here (127):
- Pafah1b2 (platelet-activating factor acetylhydrolase, isoform 1b, subunit 2): (TS22, RNA in situ) PMID:22522921
- Nme1 (NME/NM23 nucleoside diphosphate kinase 1): (TS27, RNA in situ) PMID:17033939; (TS22, RNA in situ) PMID:17033939
- Hunk (hormonally upregulated Neu-associated kinase): (TS22, RNA in situ) PMID:12466854
- Neurog1 (neurogenin 1): (TS20, RNA in situ) PMID:28219675
- Lhx9 (LIM homeobox protein 9): (TS21, RNA in situ) PMID:9880598
- Lhx1 (LIM homeobox protein 1): (TS20, RNA in situ) PMID:9078439
- Rgmb (repulsive guidance molecule family member B): (TS22, RNA in situ) PMID:15053976
- Scaf4 (SR-related CTD-associated factor 4): (TS22, RNA in situ) PMID:12466854
- Prox1 (prospero homeobox 1): (TS20, RNA in situ) PMID:7908825; (TS24, RNA in situ) PMID:17117441; 1 more
- Neurod1 (neurogenic differentiation 1): (TS22, immunohistochemistry) PMID:17175204
- Nrp2 (neuropilin 2): (TS20, immunohistochemistry) PMID:28219675
- Cdh12 (cadherin 12): (TS24, RNA in situ) PMID:20723620; (TS22, RNA in situ) PMID:20723620
- Cdh11 (cadherin 11): (TS22, RNA in situ) PMID:8853994; (TS24, RNA in situ) PMID:8853994
- Adcy8 (adenylate cyclase 8): (TS21, RNA in situ) PMID:15844169; (TS23, RNA in situ) PMID:15844169
- Bcat1 (branched chain aminotransferase 1, cytosolic): (TS20, RNA in situ) PMID:17150414; (TS24, RNA in situ) PMID:17150414; 1 more
- Kit (Kit proto-oncogene receptor tyrosine kinase): (TS26, RNA in situ) PMID:25736805; (TS23, RNA in situ) PMID:25736805
- Urb1 (URB1 ribosome biogenesis 1 homolog (S. cerevisiae)): (TS22, RNA in situ) PMID:12466854
- Atp1b1 (ATPase, Na+/K+ transporting, beta 1 polypeptide): (TS23, RNA in situ) PMID:21267068
- Crx (cone-rod homeobox): (TS22, RNA in situ) PMID:19936203
- Fgf8 (fibroblast growth factor 8): (TS22, RNA in situ) PMID:16123981
- Mir135a-1 (microRNA 135a-1): (TS24, RNA in situ) PMID:30578296; (TS27, RNA in situ) PMID:30578296; 1 more
- Flrt2 (fibronectin leucine rich transmembrane protein 2): (TS23, RNA in situ) PMID:21673655
- Naa25 (N(alpha)-acetyltransferase 25, NatB auxiliary subunit): (TS22, immunohistochemistry) PMID:22101279
- Gbx2 (gastrulation brain homeobox 2): (TS26, RNA in situ) PMID:22821687; (TS20, knock-in reporter) PMID:28219675
- Pou4f1 (POU domain, class 4, transcription factor 1): (TS24, knock-in reporter) PMID:18280463; (TS20, immunohistochemistry) PMID:8645597
- Plppr1 (phospholipid phosphatase related 1): (TS22, RNA in situ) PMID:16144631; (TS23, RNA in situ) PMID:16144631
- Zbtb16 (zinc finger and BTB domain containing 16): (TS24, RNA in situ) PMID:7623123; (TS20, RNA in situ) PMID:7623123; 1 more
- Cadps2 (Ca2+-dependent activator protein for secretion 2): (TS24, immunohistochemistry) PMID:16506193
- Bhlhe23 (basic helix-loop-helix family, member e23): (TS21, RNA in situ) PMID:11863370
- Emx2 (empty spiracles homeobox 2): (TS20, RNA in situ) PMID:1352754
- Usp8 (ubiquitin specific peptidase 8): (TS20, immunohistochemistry) PMID:20633544
- Postn (periostin, osteoblast specific factor): (TS20, immunohistochemistry) PMID:18040074
- Wif1 (Wnt inhibitory factor 1): (TS24, RNA in situ) PMID:18586116
- Pafah1b1 (platelet-activating factor acetylhydrolase, isoform 1b, subunit 1): (TS28, RNA in situ) PMID:22522921; (TS22, RNA in situ) PMID:22522921
- Serpinb1b (serine (or cysteine) peptidase inhibitor, clade B, member 1b): (TS23, RNA in situ) PMID:21267068
- Pcna (proliferating cell nuclear antigen): (TS22, immunohistochemistry) PMID:17175204
- Fgfr2 (fibroblast growth factor receptor 2): (TS22, RNA in situ) PMID:16123981
- Pcp4 (Purkinje cell protein 4): (TS22, RNA in situ) PMID:15053978; (TS25, RNA in situ) PMID:12609609
- Id2 (inhibitor of DNA binding 2): (TS24, RNA in situ) PMID:7637581; (TS22, RNA in situ) PMID:7637581
- Scg5 (secretogranin V): (TS28, RNA in situ) PMID:7824189
- Tcf7l2 (transcription factor 7 like 2, T cell specific, HMG box): (TS20, immunohistochemistry) PMID:28219675
- Pcp4l1 (Purkinje cell protein 4-like 1): (TS22, RNA in situ) PMID:15053978; (TS20, RNA in situ) PMID:15053978
- Cdh22 (cadherin 22): (TS26, RNA in situ) PMID:20723620; (TS22, RNA in situ) PMID:20723620; 1 more
- Plxdc2 (plexin domain containing 2): (TS23, knock-in reporter) PMID:17280871
- Islr2 (immunoglobulin superfamily containing leucine-rich repeat 2): (TS20, RNA in situ) PMID:28219675
- Neurog2 (neurogenin 2): (TS20, RNA in situ) PMID:28219675
- Ripk4 (receptor-interacting serine-threonine kinase 4): (TS22, RNA in situ) PMID:12466854
- Wnt2b (wingless-type MMTV integration siteWNT): (TS25, RNA in situ) PMID:15164427
- Otx2 (orthodenticle homeobox 2): (TS21, immunohistochemistry) PMID:8887325; (TS24, immunohistochemistry) PMID:8887325
- Tub (TUB bipartite transcription factor): (TS22, RNA in situ) PMID:9700199
- Prune1 (prune exopolyphosphatase): (TS22, RNA in situ) PMID:17033939
- Mir135b (microRNA 135b): (TS27, RNA in situ) PMID:30578296; (TS24, RNA in situ) PMID:30578296; 1 more
- Tnk2 (tyrosine kinase, non-receptor, 2): (TS27, RNA in situ) PMID:16750431; (TS26, RNA in situ) PMID:16750431; 2 more
- Scube2 (signal peptide, CUB domain, EGF-like 2): (TS20, RNA in situ) PMID:21822616; (TS23, RNA in situ) PMID:21822616; 2 more
- Ebf3 (early B cell factor 3): (TS20, RNA in situ) PMID:28219675
- Dkk3 (dickkopf WNT signaling pathway inhibitor 3): (TS23, RNA in situ) PMID:15527894
- Epha7 (Eph receptor A7): (TS20, RNA in situ) PMID:24036135
- Hs6st3 (heparan sulfate 6-O-sulfotransferase 3): (TS22, RNA in situ) PMID:15499561
- Hap1 (huntingtin-associated protein 1): (TS25, immunohistochemistry) PMID:11971876
- Gli3 (GLI-Kruppel family member GLI3): (TS20, RNA in situ) PMID:16957084
- Podxl (podocalyxin-like): (TS28, RNA in situ) PMID:15661640; (TS27, RNA in situ) PMID:15661640
- Zfp24 (zinc finger protein 24): (TS24, RNA in situ) PMID:18096443; (TS21, RNA in situ) PMID:18096443; 1 more
- Plagl1 (pleiomorphic adenoma gene-like 1): (TS22, RNA in situ) PMID:11578877
- Necab2 (N-terminal EF-hand calcium binding protein 2): (TS21, RNA in situ) PMID:11641222
- Dmd (dystrophin, muscular dystrophy): (TS22, RNA in situ) PMID:1429837; (TS21, RNA in situ) PMID:1429837
- Pde10a (phosphodiesterase 10A): (TS23, RNA in situ) PMID:21267068
- Msx2 (msh homeobox 2): (TS20, knock-in reporter) PMID:12874124
- Dennd6b (DENN domain containing 6B): (TS23, RNA in situ) PMID:21267068
- Dgkq (diacylglycerol kinase, theta): (TS22, immunohistochemistry) PMID:24079595
- Fscn1 (fascin actin-bundling protein 1): (TS24, RNA in situ) PMID:15465486
- Unc5c (unc-5 netrin receptor C): (TS23, RNA in situ) PMID:21862448; (TS22, RNA in situ) PMID:21862448
- Sema4f (sema domain, immunoglobulin domain (Ig), TM domain, and short cytoplasmic domain): (TS22, RNA in situ) PMID:21945643; (TS24, RNA in situ) PMID:21945643; 3 more
- Pax6 (paired box 6): (TS20, immunohistochemistry) PMID:16957084; (TS20, RNA in situ) PMID:1687460; 7 more
- Axin2 (axin 2): (TS20, RNA in situ) PMID:28219675
- Wnt3 (WNT family member 3): (TS20, RNA in situ) PMID:7687285
- Mtus2 (microtubule associated tumor suppressor candidate 2): (TS23, RNA in situ) PMID:21267068
- Cbx2 (chromobox 2): (TS21, RNA in situ) PMID:16786585
- Mirlet7d (microRNA let7d): (TS21, RNA in situ) PMID:31653921; (TS27, RNA in situ) PMID:31653921; 1 more
- Epha5 (Eph receptor A5): (TS23, knock-in reporter) PMID:19326470; (TS25, knock-in reporter) PMID:19326470; 1 more
- Mllt3 (myeloid/lymphoid or mixed-lineage leukemia; translocated to, 3): (TS24, RNA in situ) PMID:19000783; (TS21, RNA in situ) PMID:19000783; 1 more
- Gsc2 (goosecoid homebox 2): (TS20, RNA in situ) PMID:9700206
- Opcml (opioid binding protein/cell adhesion molecule-like): (TS23, RNA in situ) PMID:21267068
- Lingo1 (leucine rich repeat and Ig domain containing 1): (TS27, immunohistochemistry) PMID:18186492; (TS28, immunohistochemistry) PMID:18186492; 1 more
- Pafah1b3 (platelet-activating factor acetylhydrolase, isoform 1b, subunit 3): (TS28, RNA in situ) PMID:22522921; (TS22, RNA in situ) PMID:22522921
- Irx2 (Iroquois homeobox 2): (TS20, RNA in situ) PMID:28219675
- Fgf15 (fibroblast growth factor 15): (TS22, RNA in situ) PMID:12915315; (TS23, RNA in situ) PMID:12915315; 1 more
- Cacnb2 (calcium channel, voltage-dependent, beta 2 subunit): (TS23, RNA in situ) PMID:21267068
- Tyr (tyrosinase): (TS20, immunohistochemistry) PMID:8901055
- Fzd10 (frizzled class receptor 10): (TS20, RNA in situ) PMID:19056517; (TS22, RNA in situ) PMID:19056517
- Rflnb (refilin B): (TS20, RNA in situ) PMID:15661651
- Bmpr1b (bone morphogenetic protein receptor, type 1B): (TS20, RNA in situ) PMID:7750489
- Hgf (hepatocyte growth factor): (TS25, RNA in situ) PMID:23548689; (TS26, RNA in situ) PMID:23548689; 1 more
- Rlbp1 (retinaldehyde binding protein 1): (TS22, immunohistochemistry) PMID:21996446
- C2cd2 (C2 calcium-dependent domain containing 2): (TS22, RNA in situ) PMID:12466854
- Tspan5 (tetraspanin 5): (TS24, RNA in situ) PMID:11472858; (TS22, RNA in situ) PMID:11472858
- Tubb3 (tubulin, beta 3 class III): (TS22, immunohistochemistry) PMID:22101279
- Lmo3 (LIM domain only 3): (TS20, RNA in situ) PMID:28219675
- Naa20 (N(alpha)-acetyltransferase 20, NatB catalytic subunit): (TS22, immunohistochemistry) PMID:22101279
- Dmrtb1 (DMRT-like family B with proline-rich C-terminal, 1): (TS20, RNA in situ) PMID:41630050
- Mir135a-2 (microRNA 135a-2): (TS22, RNA in situ) PMID:30578296; (TS24, RNA in situ) PMID:30578296; 1 more
- Msx1 (msh homeobox 1): (TS20, knock-in reporter) PMID:12874124
- Gpr139 (G protein-coupled receptor 139): (TS26, RNA in situ) PMID:16378626
- Gpr151 (G protein-coupled receptor 151): (TS23, RNA in situ) PMID:21267068
- Igfbpl1 (insulin-like growth factor binding protein-like 1): (TS22, RNA in situ) PMID:17175204; (TS20, RNA in situ) PMID:17175204; 1 more
- Epha3 (Eph receptor A3): (TS27, immunohistochemistry) PMID:15892098; (TS26, immunohistochemistry) PMID:15892098; 4 more
- Wwox (WW domain-containing oxidoreductase): (TS28, immunohistochemistry) PMID:15026124; (TS27, immunohistochemistry) PMID:15026124; 1 more
- Etv1 (ets variant 1): (TS26, RNA in situ) PMID:25736805; (TS23, RNA in situ) PMID:25736805
- Nos1 (nitric oxide synthase 1, neuronal): (TS26, immunohistochemistry) PMID:22262671; (TS25, immunohistochemistry) PMID:22262671
- Eva1c (eva-1 homolog C): (TS22, RNA in situ) PMID:12466854
- Id4 (inhibitor of DNA binding 4): (TS20, RNA in situ) PMID:7547505
- Pax3 (paired box 3): (TS20, RNA in situ) PMID:2022185
- Tph1 (tryptophan hydroxylase 1): (TS22, RNA in situ) PMID:17182745
- Vsx2 (visual system homeobox 2): (TS21, RNA in situ) PMID:7914735
- Kcna1 (potassium voltage-gated channel, shaker-related subfamily, member 1): (TS25, RNA in situ) PMID:9671659; (TS22, RNA in situ) PMID:9671659
- Cpne4 (copine IV): (TS23, RNA in situ) PMID:21267068
- Vangl1 (VANGL planar cell polarity 1): (TS25, RNA in situ) PMID:16487141
- Hmga2 (high mobility group AT-hook 2): (TS22, RNA in situ) PMID:9824208
- Cntn2 (contactin 2): (TS23, immunohistochemistry) PMID:8089271; (TS20, RNA in situ) PMID:28219675; 1 more
- Barhl2 (BarH like homeobox 2): (TS22, RNA in situ) PMID:14998930; (TS27, RNA in situ) PMID:14998930
- Epha4 (Eph receptor A4): (TS20, RNA in situ) PMID:24036135
- Fstl1 (follistatin-like 1): (TS20, RNA in situ) PMID:19595790; (TS22, RNA in situ) PMID:19595790; 1 more
- Zic2 (zinc finger protein of the cerebellum 2): (TS22, immunohistochemistry) PMID:12799086
- Irx1 (Iroquois homeobox 1): (TS20, RNA in situ) PMID:28219675
- Otx1 (orthodenticle homeobox 1): (TS20, RNA in situ) PMID:7623123; (TS20, RNA in situ) PMID:8101484
- Bsx (brain specific homeobox): (TS22, RNA in situ) PMID:14678827; (TS20, RNA in situ) PMID:14678827
- Ptma (prothymosin alpha): (TS24, RNA in situ) PMID:8866647
- Ascl1 (achaete-scute family bHLH transcription factor 1): (TS20, immunohistochemistry) PMID:16957084; (TS20, knock-in reporter) PMID:28219675

Further genes annotated to more specific terms (201):
Gzmk, Pantr2, Nr2c2, Prkacb, Pcbp3, Unc5d, Cbln4, Sorcs3, Rprm, Lsamp, Slc29a4, Slc22a6, Chl1, Pip4k2b, Nrg3, Cygb, Ric8a, Esm1, Bphl, Myo7a, Rorb, Socs7, Negr1, Elmo2, Pip4k2c,
Fat3, Pip5k1c, Chat, Mbp, Pias4, Tpbg, Unc5b, Impact, Hspb8, Dixdc1, Prkar2b, Gpx7, Cbln2, Rgs2, Fzd4, Ccdc39, Cbln1, Rspo2, Dmrta1, Adamts4, Ntng2, Pde2a, Sorl1, Pikfyve, Tpp1,
Npc1, Kmt5b, Fam124b, Elmo1, Npnt, Pnpla6, Stx12, Crnde, Ankrd33, Cadm1, Rgma, Tnfsf11, Rbfox3, Pip4k2a, Cp, Krit1, Sv2a, Elavl3, Eif2b1, Wnk1, Myoc, Flt3, H1f10, Calb2, Tesc,
Kcnip4, Rcan1, Rtn4rl2, Cables1, Hip1r, Dcc, Shc4, Pantr1, Htr1b, Smad2, Prkcq, Robo3, Capn5, Usp25, Cdk14, Tph2, Kcnip1, L1cam, Galnt17, Vegfa, Impg2, Ephb3, Gabra4, Mecp2, Gpr19,
Rxfp3, Ptpru, Mir204, Ezr, Map2k4, Slc17a6, Fos, Gabbr1, Sphkap, Lix1, Prkn, Cul5, Jph3, Dip2b, Mki67, Gpr26, Neo1, Gpr155, Lhx3, Adam11, Usp29, Pag1, Ntrk2, Elfn1, Kcnip2,
Lrrn3, Iglon5, Slc1a3, Msi1, Slc6a9, Grik5, Fras1, Htr1a, Mcc, Dab2, Elmo3, Btg2, Samd11, Gfra4, Nwd2, Mir449a, Htr4, Ntm, Tead1, Vezt, Fibcd1, Sorcs1, Slc1a2, Nefm, Slc17a5,
Apbb1, Kcnip3, Msi2, Kiss1r, Jag1, Jph4, Htr1d, Nwd1, Flrt3, Reln, Prkar1b, Elavl4, Chmp2b, Amigo2, Nrcam, Rora, Oprm1, Neurod4, Rtn4rl1, Nek7, Tctn2, Gpr142, Nrsn2, St8sia2, Med1,
Unc5a, Txnl1, Htr1f, Prkar1a, Prkar2a, Opalin, Pip5k1b, Gpr3, Sstr1, Setdb2, Bmp4, Rtn4r, Bsg, Six3, Ahi1, Cntn5, Mirc35hg, Prkaca, Chrna3, Rspo3, Nkx1-2, Itln1, Sik1, Pip5k1a, Fam3c,
Lypd1
